# dorsal head epidermis primordium (part 1 of 2)

Organism: Drosophila melanogaster
Source: Alliance of Genome Resources curated wild-type expression

A(n) primordium that develops into some dorsal head epidermis. It develops from some dorsal head epidermis anlage.

Genes expressed here (459):
- 18w: (embryonic stage 11, RNA in situ); (embryonic stage 10, RNA in situ); 2 more
- Acf: (embryonic stage 10, RNA in situ); (embryonic stage 9, RNA in situ)
- achi (achintya): (embryonic stage 10, RNA in situ); (embryonic stage 9, RNA in situ)
- Adgf-A: (embryonic stage 9, RNA in situ); (embryonic stage 10, RNA in situ)
- Akap200: (embryonic stage 11, RNA in situ); (embryonic stage 12, RNA in situ)
- Alh: (embryonic stage 10, RNA in situ); (embryonic stage 9, RNA in situ)
- Ama: (embryonic stage 10, RNA in situ); (embryonic stage 9, RNA in situ)
- Ance: (embryonic stage 12, RNA in situ); (embryonic stage 11, RNA in situ)
- aos: (embryonic stage 10, RNA in situ); (embryonic stage 9, RNA in situ)
- Aos1: (embryonic stage 10, RNA in situ); (embryonic stage 9, RNA in situ)
- apt: (embryonic stage 12, RNA in situ); (embryonic stage 10, RNA in situ); 2 more
- Art4: (embryonic stage 9, RNA in situ); (embryonic stage 10, RNA in situ)
- asf1 (anti-silencing factor 1): (embryonic stage 10, RNA in situ); (embryonic stage 9, RNA in situ)
- ASPP: (embryonic stage 10, RNA in situ); (embryonic stage 9, RNA in situ)
- ATPsyndelta: (embryonic stage 10, RNA in situ); (embryonic stage 9, RNA in situ)
- ATPsynG: (embryonic stage 9, RNA in situ); (embryonic stage 10, RNA in situ)
- Atu: (embryonic stage 9, RNA in situ); (embryonic stage 10, RNA in situ)
- aurB: (embryonic stage 9, RNA in situ); (embryonic stage 10, RNA in situ)
- Awh: (embryonic stage 10, RNA in situ); (embryonic stage 9, RNA in situ)
- B-H2 (BarH2): (embryonic stage 9, RNA in situ); (embryonic stage 11, RNA in situ); 2 more
- babos: (embryonic stage 9, RNA in situ); (embryonic stage 10, RNA in situ)
- bard: (embryonic stage 10, RNA in situ); (embryonic stage 11, RNA in situ); 2 more
- BEAF-32: (embryonic stage 9, RNA in situ); (embryonic stage 10, RNA in situ)
- betaTub56D: (embryonic stage 12, RNA in situ); (embryonic stage 11, RNA in situ)
- bi: (embryonic stage 9, RNA in situ); (embryonic stage 10, RNA in situ)
- Bili: (embryonic stage 11, RNA in situ); (embryonic stage 12, RNA in situ); 2 more
- Blimp-1: (embryonic stage 9, RNA in situ); (embryonic stage 10, RNA in situ)
- bnb (bangles and beads): (embryonic stage 9, RNA in situ); (embryonic stage 10, RNA in situ)
- BNIP3: (embryonic stage 12, RNA in situ); (embryonic stage 11, RNA in situ); 2 more
- Boh1: (embryonic stage 9, RNA in situ); (embryonic stage 10, RNA in situ)
- bora: (embryonic stage 10, RNA in situ); (embryonic stage 11, RNA in situ); 2 more
- borr: (embryonic stage 9, RNA in situ); (embryonic stage 10, RNA in situ)
- brat: (embryonic stage 10, RNA in situ); (embryonic stage 9, RNA in situ)
- Brd7-9: (embryonic stage 10, RNA in situ); (embryonic stage 9, RNA in situ)
- brk: (embryonic stage 9, RNA in situ); (embryonic stage 12, RNA in situ); 2 more
- brwl (brickwall): (embryonic stage 9, RNA in situ); (embryonic stage 10, RNA in situ)
- bsk: (embryonic stage 10, RNA in situ); (embryonic stage 9, RNA in situ)
- btd: (embryonic stage 11, RNA in situ); (embryonic stage 10, RNA in situ); 2 more
- Btk: (embryonic stage 10, RNA in situ); (embryonic stage 9, RNA in situ)
- bwa: (embryonic stage 9, RNA in situ); (embryonic stage 10, RNA in situ)
- Cad74A: (embryonic stage 9, RNA in situ); (embryonic stage 10, RNA in situ)
- Caf1-55: (embryonic stage 10, RNA in situ); (embryonic stage 9, RNA in situ)
- CalpA: (embryonic stage 10, RNA in situ); (embryonic stage 9, RNA in situ)
- Calr: (embryonic stage 12, RNA in situ); (embryonic stage 11, RNA in situ)
- Cam: (embryonic stage 9, RNA in situ); (embryonic stage 10, RNA in situ)
- cas: (embryonic stage 9, RNA in situ); (embryonic stage 10, RNA in situ)
- cathD: (embryonic stage 9, RNA in situ); (embryonic stage 10, RNA in situ)
- CBP (sarcoplasmic calcium-binding protein): (embryonic stage 9, RNA in situ); (embryonic stage 10, RNA in situ)
- Cdc6: (embryonic stage 9, RNA in situ); (embryonic stage 10, RNA in situ)
- Cdk1: (embryonic stage 9, RNA in situ); (embryonic stage 10, RNA in situ)
- Cdk2 (Cyclin-dependent kinase 2): (embryonic stage 10, RNA in situ); (embryonic stage 9, RNA in situ)
- Cdk7: (embryonic stage 9, RNA in situ); (embryonic stage 10, RNA in situ)
- CenG1A: (embryonic stage 10, RNA in situ); (embryonic stage 9, RNA in situ)
- CG10348: (embryonic stage 11, RNA in situ); (embryonic stage 12, RNA in situ)
- CG10479: (embryonic stage 10, RNA in situ); (embryonic stage 9, RNA in situ)
- CG10939: (embryonic stage 9, RNA in situ); (embryonic stage 10, RNA in situ)
- CG11164 (uncharacterized protein): (embryonic stage 10, RNA in situ); (embryonic stage 9, RNA in situ)
- CG11275: (embryonic stage 12, RNA in situ); (embryonic stage 11, RNA in situ)
- CG11696: (embryonic stage 9, RNA in situ); (embryonic stage 10, RNA in situ)
- CG11755: (embryonic stage 9, RNA in situ); (embryonic stage 10, RNA in situ)
- CG11791: (embryonic stage 9, RNA in situ); (embryonic stage 10, RNA in situ)
- CG12391: (embryonic stage 9, RNA in situ); (embryonic stage 10, RNA in situ)
- CG12420: (embryonic stage 9, RNA in situ); (embryonic stage 11, RNA in situ); 2 more
- CG12581: (embryonic stage 9, RNA in situ); (embryonic stage 11, RNA in situ); 2 more
- CG12592: (embryonic stage 10, RNA in situ); (embryonic stage 9, RNA in situ)
- CG12708 (uncharacterized protein): (embryonic stage 9, RNA in situ); (embryonic stage 10, RNA in situ)
- CG13894: (embryonic stage 10, RNA in situ); (embryonic stage 12, RNA in situ); 2 more
- CG13912: (embryonic stage 9, RNA in situ); (embryonic stage 10, RNA in situ)
- CG1416 (uncharacterized protein): (embryonic stage 11, RNA in situ); (embryonic stage 12, RNA in situ)
- CG1440 (uncharacterized protein): (embryonic stage 9, RNA in situ); (embryonic stage 10, RNA in situ)
- CG14561: (embryonic stage 10, RNA in situ); (embryonic stage 9, RNA in situ)
- CG14722 (uncharacterized protein): (embryonic stage 9, RNA in situ); (embryonic stage 10, RNA in situ)
- CG14937: (embryonic stage 10, RNA in situ); (embryonic stage 9, RNA in situ)
- CG15696: (embryonic stage 10, RNA in situ); (embryonic stage 9, RNA in situ)
- CG1622: (embryonic stage 9, RNA in situ); (embryonic stage 10, RNA in situ)
- CG1663: (embryonic stage 10, RNA in situ); (embryonic stage 9, RNA in situ)
- CG17724: (embryonic stage 9, RNA in situ); (embryonic stage 10, RNA in situ)
- CG17780: (embryonic stage 11, RNA in situ); (embryonic stage 12, RNA in situ); 2 more
- CG17781 (uncharacterized protein): (embryonic stage 12, RNA in situ); (embryonic stage 11, RNA in situ); 2 more
- CG17786: (embryonic stage 10, RNA in situ); (embryonic stage 9, RNA in situ)
- CG2915: (embryonic stage 10, RNA in situ); (embryonic stage 9, RNA in situ)
- CG30427: (embryonic stage 10, RNA in situ); (embryonic stage 9, RNA in situ)
- CG3097: (embryonic stage 10, RNA in situ); (embryonic stage 9, RNA in situ); 2 more
- CG31365: (embryonic stage 9, RNA in situ); (embryonic stage 10, RNA in situ)
- CG3184: (embryonic stage 9, RNA in situ); (embryonic stage 10, RNA in situ)
- CG32066: (embryonic stage 10, RNA in situ); (embryonic stage 9, RNA in situ)
- CG32354: (embryonic stage 10, RNA in situ); (embryonic stage 9, RNA in situ)
- CG3430: (embryonic stage 10, RNA in situ); (embryonic stage 9, RNA in situ)
- CG3732: (embryonic stage 10, RNA in situ); (embryonic stage 9, RNA in situ)
- CG3764: (embryonic stage 9, RNA in situ); (embryonic stage 10, RNA in situ)
- CG3842: (embryonic stage 11, RNA in situ); (embryonic stage 12, RNA in situ)
- CG3847: (embryonic stage 9, RNA in situ); (embryonic stage 10, RNA in situ)
- CG4230: (embryonic stage 9, RNA in situ); (embryonic stage 10, RNA in situ)
- CG42342: (embryonic stage 9, RNA in situ); (embryonic stage 11, RNA in situ); 2 more
- CG42724: (embryonic stage 9, RNA in situ); (embryonic stage 10, RNA in situ)
- CG43693: (embryonic stage 10, RNA in situ); (embryonic stage 9, RNA in situ)
- CG43980: (embryonic stage 9, RNA in situ); (embryonic stage 10, RNA in situ); 2 more
- CG4452: (embryonic stage 9, RNA in situ); (embryonic stage 10, RNA in situ)
- CG4455: (embryonic stage 12, RNA in situ); (embryonic stage 9, RNA in situ); 2 more
- CG4951: (embryonic stage 10, RNA in situ); (embryonic stage 9, RNA in situ)
- CG5033: (embryonic stage 10, RNA in situ); (embryonic stage 9, RNA in situ)
- CG5160: (embryonic stage 10, RNA in situ); (embryonic stage 9, RNA in situ)
- CG5235 (uncharacterized protein): (embryonic stage 10, RNA in situ); (embryonic stage 9, RNA in situ)
- CG6693 (uncharacterized protein): (embryonic stage 10, RNA in situ); (embryonic stage 9, RNA in situ)
- CG6791: (embryonic stage 9, RNA in situ); (embryonic stage 10, RNA in situ)
- CG7182 (uncharacterized protein): (embryonic stage 9, RNA in situ); (embryonic stage 10, RNA in situ)
- CG7457: (embryonic stage 9, RNA in situ); (embryonic stage 10, RNA in situ)
- CG7800: (embryonic stage 9, RNA in situ); (embryonic stage 10, RNA in situ)
- CG8001: (embryonic stage 9, RNA in situ); (embryonic stage 10, RNA in situ)
- CG8312: (embryonic stage 12, RNA in situ); (embryonic stage 11, RNA in situ)
- CG8478: (embryonic stage 9, RNA in situ); (embryonic stage 10, RNA in situ)
- CG9135: (embryonic stage 9, RNA in situ); (embryonic stage 10, RNA in situ)
- CG9514: (embryonic stage 10, RNA in situ); (embryonic stage 9, RNA in situ)
- chif: (embryonic stage 10, RNA in situ); (embryonic stage 9, RNA in situ)
- chinmo: (embryonic stage 10, RNA in situ); (embryonic stage 9, RNA in situ)
- chk: (embryonic stage 10, RNA in situ); (embryonic stage 9, RNA in situ)
- chn: (embryonic stage 10, RNA in situ); (embryonic stage 9, RNA in situ)
- Chrac-14: (embryonic stage 9, RNA in situ); (embryonic stage 10, RNA in situ)
- ci: (embryonic stage 9, RNA in situ); (embryonic stage 12, RNA in situ); 2 more
- cic: (embryonic stage 9, RNA in situ); (embryonic stage 10, RNA in situ)
- comm: (embryonic stage 11, RNA in situ); (embryonic stage 12, RNA in situ); 2 more
- comm2: (embryonic stage 10, RNA in situ); (embryonic stage 9, RNA in situ)
- Coop: (embryonic stage 9, RNA in situ); (embryonic stage 10, RNA in situ)
- corto: (embryonic stage 10, RNA in situ); (embryonic stage 9, RNA in situ)
- Cph: (embryonic stage 9, RNA in situ); (embryonic stage 10, RNA in situ)
- Cpsf73: (embryonic stage 10, RNA in situ); (embryonic stage 9, RNA in situ)
- croc (crocodile): (embryonic stage 9, RNA in situ); (embryonic stage 10, RNA in situ)
- ctp: (embryonic stage 10, RNA in situ); (embryonic stage 9, RNA in situ)
- Ctr9: (embryonic stage 10, RNA in situ); (embryonic stage 9, RNA in situ)
- cutlet: (embryonic stage 10, RNA in situ); (embryonic stage 9, RNA in situ)
- CycA: (embryonic stage 10, RNA in situ); (embryonic stage 9, RNA in situ)
- CycB: (embryonic stage 10, RNA in situ); (embryonic stage 9, RNA in situ)
- CycB3 (Cyclin B3): (embryonic stage 10, RNA in situ); (embryonic stage 9, RNA in situ)
- CycE: (embryonic stage 9, RNA in situ); (embryonic stage 10, RNA in situ)
- Cyt-b5: (embryonic stage 11, RNA in situ); (embryonic stage 12, RNA in situ); 2 more
- D: (embryonic stage 9, RNA in situ); (embryonic stage 11, RNA in situ); 2 more
- D19A: (embryonic stage 11, RNA in situ); (embryonic stage 12, RNA in situ)
- DAAM: (embryonic stage 9, RNA in situ); (embryonic stage 10, RNA in situ)
- dac: (embryonic stage 10, RNA in situ); (embryonic stage 9, RNA in situ)
- dachs: (embryonic stage 11, RNA in situ); (embryonic stage 12, RNA in situ)
- dan: (embryonic stage 9, RNA in situ); (embryonic stage 10, RNA in situ)
- danr: (embryonic stage 9, RNA in situ); (embryonic stage 10, RNA in situ)
- dbo: (embryonic stage 10, RNA in situ); (embryonic stage 9, RNA in situ)
- Delta: (embryonic stage 9, RNA in situ); (embryonic stage 10, RNA in situ)
- Dg (Dystroglycan): (embryonic stage 10, RNA in situ); (embryonic stage 9, RNA in situ); 2 more
- Diap1: (embryonic stage 10, RNA in situ); (embryonic stage 9, RNA in situ)
- Dll: (embryonic stage 9, RNA in situ); (embryonic stage 11, RNA in situ); 2 more
- dlp: (embryonic stage 12, RNA in situ); (embryonic stage 9, RNA in situ); 2 more
- DnaJ-1: (embryonic stage 12, RNA in situ); (embryonic stage 11, RNA in situ)
- dnk: (embryonic stage 9, RNA in situ); (embryonic stage 10, RNA in situ)
- dnr1: (embryonic stage 10, RNA in situ); (embryonic stage 9, RNA in situ)
- Doc1: (embryonic stage 11, RNA in situ); (embryonic stage 10, RNA in situ); 2 more
- Doc2: (embryonic stage 9, RNA in situ); (embryonic stage 10, RNA in situ)
- Doc3: (embryonic stage 9, RNA in situ); (embryonic stage 10, RNA in situ)
- dpa: (embryonic stage 10, RNA in situ); (embryonic stage 9, RNA in situ)
- dpn: (embryonic stage 12, RNA in situ); (embryonic stage 11, RNA in situ)
- dpr20: (embryonic stage 10, RNA in situ); (embryonic stage 9, RNA in situ)
- drl (derailed): (embryonic stage 11, RNA in situ); (embryonic stage 9, RNA in situ); 2 more
- drongo: (embryonic stage 9, RNA in situ); (embryonic stage 10, RNA in situ)
- Dus2: (embryonic stage 10, RNA in situ); (embryonic stage 9, RNA in situ)
- dve: (embryonic stage 9, RNA in situ); (embryonic stage 10, RNA in situ)
- E(spl)m2-BFM: (embryonic stage 9, RNA in situ); (embryonic stage 10, RNA in situ)
- E(spl)m3-HLH: (embryonic stage 9, RNA in situ); (embryonic stage 11, RNA in situ); 2 more
- E(spl)m5-HLH: (embryonic stage 10, RNA in situ); (embryonic stage 12, RNA in situ); 2 more
- E(spl)m7-HLH: (embryonic stage 9, RNA in situ); (embryonic stage 11, RNA in situ); 2 more
- E(spl)m8-HLH: (embryonic stage 10, RNA in situ); (embryonic stage 9, RNA in situ); 2 more
- E(spl)mbeta-HLH: (embryonic stage 10, RNA in situ); (embryonic stage 9, RNA in situ)
- E(spl)mdelta-HLH: (embryonic stage 9, RNA in situ); (embryonic stage 11, RNA in situ); 2 more
- E(spl)mgamma-HLH: (embryonic stage 12, RNA in situ); (embryonic stage 11, RNA in situ); 2 more
- E2f1: (embryonic stage 9, RNA in situ); (embryonic stage 10, RNA in situ)
- E5 (E5): (embryonic stage 11, RNA in situ); (embryonic stage 9, RNA in situ); 2 more
- Ect3: (embryonic stage 9, RNA in situ); (embryonic stage 10, RNA in situ)
- ed: (embryonic stage 12, RNA in situ); (embryonic stage 11, RNA in situ)
- edl: (embryonic stage 9, RNA in situ); (embryonic stage 10, RNA in situ)
- egg: (embryonic stage 10, RNA in situ); (embryonic stage 9, RNA in situ)
- elB: (embryonic stage 10, RNA in situ); (embryonic stage 12, RNA in situ); 2 more
- Elba2: (embryonic stage 10, RNA in situ); (embryonic stage 9, RNA in situ)
- emei: (embryonic stage 9, RNA in situ); (embryonic stage 10, RNA in situ)
- ems: (embryonic stage 9, RNA in situ); (embryonic stage 12, RNA in situ); 2 more
- en: (embryonic stage 11, RNA in situ); (embryonic stage 9, RNA in situ); 2 more
- erm: (embryonic stage 9, RNA in situ); (embryonic stage 10, RNA in situ)
- esg: (embryonic stage 11, RNA in situ); (embryonic stage 9, RNA in situ); 2 more
- esn: (embryonic stage 12, RNA in situ); (embryonic stage 11, RNA in situ); 2 more
- Esp: (embryonic stage 12, RNA in situ); (embryonic stage 11, RNA in situ); 2 more
- exd: (embryonic stage 9, RNA in situ); (embryonic stage 10, RNA in situ)
- eya: (embryonic stage 10, RNA in situ); (embryonic stage 9, RNA in situ)
- fd102C: (embryonic stage 10, RNA in situ); (embryonic stage 9, RNA in situ)
- fj: (embryonic stage 9, RNA in situ); (embryonic stage 10, RNA in situ)
- Fkbp39: (embryonic stage 9, RNA in situ); (embryonic stage 10, RNA in situ)
- fkh: (embryonic stage 9, RNA in situ); (embryonic stage 10, RNA in situ)
- for: (embryonic stage 12, RNA in situ); (embryonic stage 11, RNA in situ); 2 more
- fra: (embryonic stage 11, RNA in situ); (embryonic stage 12, RNA in situ); 2 more
- frj: (embryonic stage 9, RNA in situ); (embryonic stage 10, RNA in situ)
- ft: (embryonic stage 10, RNA in situ); (embryonic stage 11, RNA in situ); 2 more
- fzy: (embryonic stage 10, RNA in situ); (embryonic stage 9, RNA in situ)
- Gbs-70E: (embryonic stage 10, RNA in situ); (embryonic stage 12, RNA in situ); 2 more
- gcm: (embryonic stage 11, RNA in situ); (embryonic stage 12, RNA in situ)
- Gdi: (embryonic stage 10, RNA in situ); (embryonic stage 9, RNA in situ)
- Gen: (embryonic stage 9, RNA in situ); (embryonic stage 10, RNA in situ)
- Gli: (embryonic stage 10, RNA in situ); (embryonic stage 9, RNA in situ)
- Glos (Gaulos): (embryonic stage 9, RNA in situ); (embryonic stage 10, RNA in situ)
- Gnf1: (embryonic stage 9, RNA in situ); (embryonic stage 10, RNA in situ)
- Grip84: (embryonic stage 11, RNA in situ); (embryonic stage 12, RNA in situ)
- grn: (embryonic stage 9, RNA in situ); (embryonic stage 10, RNA in situ)
- GstS1: (embryonic stage 9, RNA in situ); (embryonic stage 10, RNA in situ)
- gt: (embryonic stage 12, RNA in situ); (embryonic stage 9, RNA in situ); 2 more
- gukh: (embryonic stage 10, RNA in situ); (embryonic stage 9, RNA in situ)
- Hacl (2-hydroxyacyl-CoA lyase): (embryonic stage 10, RNA in situ); (embryonic stage 9, RNA in situ)
- halo: (embryonic stage 10, RNA in situ); (embryonic stage 9, RNA in situ)
- hang: (embryonic stage 9, RNA in situ); (embryonic stage 10, RNA in situ)
- hb: (embryonic stage 9, RNA in situ); (embryonic stage 10, RNA in situ)
- hd: (embryonic stage 10, RNA in situ); (embryonic stage 9, RNA in situ)
- HGTX: (embryonic stage 10, RNA in situ); (embryonic stage 9, RNA in situ)
- hid: (embryonic stage 9, RNA in situ); (embryonic stage 12, RNA in situ); 2 more
- hkb: (embryonic stage 9, RNA in situ); (embryonic stage 10, RNA in situ)
- hng2: (embryonic stage 9, RNA in situ); (embryonic stage 10, RNA in situ)
- homer (homer): (embryonic stage 10, RNA in situ); (embryonic stage 9, RNA in situ)
- Hou: (embryonic stage 10, RNA in situ); (embryonic stage 9, RNA in situ)
- Hpf1: (embryonic stage 9, RNA in situ); (embryonic stage 10, RNA in situ)
- Hrb98DE: (embryonic stage 10, RNA in situ); (embryonic stage 9, RNA in situ)
- Hsdl2: (embryonic stage 9, RNA in situ); (embryonic stage 10, RNA in situ)
- Hsp27: (embryonic stage 12, RNA in situ); (embryonic stage 11, RNA in situ)
- Hsp83: (embryonic stage 10, RNA in situ); (embryonic stage 9, RNA in situ)
- in: (embryonic stage 9, RNA in situ); (embryonic stage 10, RNA in situ)
- insc: (embryonic stage 12, RNA in situ); (embryonic stage 11, RNA in situ); 2 more
- insv: (embryonic stage 10, RNA in situ); (embryonic stage 9, RNA in situ)
- IntS4: (embryonic stage 10, RNA in situ); (embryonic stage 9, RNA in situ)

Identifier: FBbt:00015247
Parent terms: is a developing embryonic structure; is a head epidermis primordium; is a anterior ectoderm derivative; part of extended germ band embryo; part of dorsal closure embryo
